# pregnancy complications

Organism: Homo sapiens
Source: Harmonizome dataset GAD Gene-Disease Associations
Set type: disease
Association: gene-disease associations curated from genetic association studies
Measurement: genetic association by data aggregation from genome-wide association and other genetic association studies

Genes (11):
AGT, F2, CYP1A1, NR1I2, MTHFR, GSTM1, ACE, NQO1, F5, CYP2E1, TNF
